# sperm axoneme assembly

Organism: Homo sapiens
Source: Gene Ontology annotations
Aspect: biological process
Evidence codes: IBA biological aspect of ancestor; IEA electronic annotation; IMP mutant phenotype; ISS sequence or structural similarity

The assembly and organization of the sperm flagellar axoneme, the bundle of microtubules and associated proteins that forms the core of the eukaryotic sperm flagellum, and is responsible for movement.

Genes annotated directly (16):
- CFAP58 (cilia and flagella associated protein 58): involved in, IMP (occurs in sperm) PMID:32791035
- CFAP47 (cilia and flagella associated protein 47): involved in, IMP PMID:33472045; IBA
- CFAP69 (cilia and flagella associated protein 69): acts upstream of or within, IMP PMID:30415212
- ARMC2 (armadillo repeat containing 2): involved in, IMP PMID:30686508; IBA; IEA
- CFAP44 (cilia and flagella associated protein 44): involved in, IMP PMID:29449551; IBA; IEA
- SPEF2 (sperm flagellar and cilia associated 2): acts upstream of or within, ISS | involved in, IMP PMID:31048344; IMP PMID:31151990; IBA
- MNS1 (meiosis specific nuclear structural 1): involved in, IEA
- DNAH3 (dynein axonemal heavy chain 3): involved in, IMP PMID:38312775; IEA
- DNAH12 (dynein axonemal heavy chain 12): involved in, IMP PMID:40146200; IEA
- ZMYND12 (zinc finger MYND-type containing 12): involved in, IMP PMID:37934199
- TTC12 (tetratricopeptide repeat domain 12): involved in, IMP PMID:31978331; IBA
- BBS2 (Bardet-Biedl syndrome 2): involved in, ISS
- CFAP206 (cilia and flagella associated protein 206): involved in, IMP PMID:34255152; ISS; IBA; IEA
- FSIP2 (fibrous sheath interacting protein 2): acts upstream of or within positive effect, IMP PMID:30137358; IMP PMID:30745215
- DNAH1 (dynein axonemal heavy chain 1): involved in, IMP PMID:24360805; IEA
- CFAP43 (cilia and flagella associated protein 43): involved in, IMP PMID:29449551; ISS; IBA; IEA

Genes annotated directly: involved in, ISS; IBA; IEA (4):
CFAP65, CFAP157, CFAP97D1, DRC9

Genes annotated directly: involved in, IBA (6):
CEP131, CFAP20, MEIG1, TPGS1, TTLL1, TTLL5

Genes annotated directly: involved in, ISS; IEA (4):
BBOF1 CCDC146 DRC7 TBC1D21

Identifier: GO:0007288
Parent terms: is a developmental process involved in reproduction; is a axoneme assembly; part of sperm flagellum assembly
